Organism: Homo sapiens
Source: miEAA, NPInter mature

microRNAs (49):
hsa-miR-1185-5p, hsa-miR-1238-3p, hsa-miR-1244, hsa-miR-126-3p, hsa-miR-1291, hsa-miR-1324, hsa-miR-136-3p, hsa-miR-142-3p, hsa-miR-154-3p, hsa-miR-15a-3p, hsa-miR-16-1-3p, hsa-miR-1972, hsa-miR-205-3p, hsa-miR-21-3p, hsa-miR-219a-5p, hsa-miR-3166, hsa-miR-338-3p, hsa-miR-340-5p, hsa-miR-34a-3p, hsa-miR-34c-5p, hsa-miR-367-3p, hsa-miR-370-3p, hsa-miR-374a-3p, hsa-miR-374b-3p, hsa-miR-425-3p,
hsa-miR-4252, hsa-miR-4287, hsa-miR-4326, hsa-miR-449a, hsa-miR-449b-3p, hsa-miR-452-3p, hsa-miR-485-3p, hsa-miR-487a-3p, hsa-miR-490-3p, hsa-miR-493-3p, hsa-miR-493-5p, hsa-miR-514a-3p, hsa-miR-514b-3p, hsa-miR-539-3p, hsa-miR-5590-3p, hsa-miR-577, hsa-miR-579-3p, hsa-miR-588, hsa-miR-600, hsa-miR-610, hsa-miR-619-3p, hsa-miR-664a-3p, hsa-miR-6835-3p, hsa-miR-877-3p

microRNA set: STRAP
